hypotrichosis-lymphedema-telangiectasia-renal defect syndrome
Homo sapiens, Rat Genome Database disease ontology annotations

A syndrome characterized by onset in childhood of progressive hypotrichosis, lymphedema, telangiectasia, and renal defects that has material basis in heterozygous mutation in the SOX18 gene on chromosome 20q13.33.

Identifier: DOID:0111360
Synonyms: cutaneous telangiectasia, sparse hair and membranoproliferative glomerulonephritis; glomerulonephritis, sparse hair, telangiectases; glomerulonephritis with sparse hair and telangiectases; HLT-renal defect syndrome; HLTRS; hypotrichosis-lymphedema-telangiectasia-membranoproliferative glomerulonephritis syndrome
Parent terms: is a autosomal dominant disease; is a hypotrichosis-lymphedema-telangiectasia syndrome; is a syndrome; is a membranoproliferative glomerulonephritis; is a alopecia
Evidence codes: IAGP association of genotype and phenotype

Genes annotated directly (1):
- SOX18 (SRY-box transcription factor 18): IAGP from ClinVar; IAGP from OMIM; IAGP from ClinVar PMID:25741868
